Organism: Macaca mulatta
Source: Gene Ontology annotations
Aspect: biological process
Evidence codes: IBA biological aspect of ancestor; IEA electronic annotation

Genes annotated directly (4):
- A0A1D5QK65: involved in, IBA; IEA
- A0A5F8A6J7: involved in, IBA; IEA
- LEMD2 (LEM domain nuclear envelope protein 2): involved in, IBA
- LEMD3 (LEM domain containing 3): involved in, IBA

Genes annotated directly: involved in, IEA; IBA (5):
CHMP4B, CHMP4C, CHMP5, CHMP6, CHMP7

Genes annotated directly: involved in, IEA (8):
- CHMP1B (charged multivesicular body protein 1B)
- SPAST (spastin)
- CHMP4A (charged multivesicular body protein 4A)
- CHMP3 (charged multivesicular body protein 3)
- CHMP2B (charged multivesicular body protein 2B)
- CHMP2A (charged multivesicular body protein 2A)
- TM9SF1 (transmembrane 9 superfamily member 1)
- ANKLE2 (ankyrin repeat and LEM domain containing 2)

Further genes annotated to more specific terms (2):
REEP4, BROX

GO term: nuclear membrane reassembly
The reformation of the nuclear membranes following their breakdown in the context of a normal process.
Identifier: GO:0031468
Parent terms: is a membrane assembly; is a nuclear membrane organization
Child terms with annotated genes: mitotic nuclear membrane reassembly (3)
